GWAS Catalog SNP-Phenotype Associations
Organism: Homo sapiens
Source: Harmonizome
SNP-phenotype association p-values curated from published GWAS

## Response to protease inhibitor treatment in hepatitis c (peak serum total bilirubin levels)
Genes: PITPNC1

## Prostate-specific antigen levels
A PSA measurement is the quantification of prostate specific antigen typically in blood used in the diagnosis of prostate cancer. (Experimental Factor Ontology, EFO_0004624)
Genes: KLK3, KLKP1, SLC45A3, MSMB, ATF7IP

## 5-HTT brain serotonin transporter levels
A serotonir transported measurement is the quantification of serotonin transporter. Serotonin transporter regulates the levels of extracellular serotonin. The 5-HTT levels in brain can be measured using PET. (Experimental Factor Ontology, EFO_0004569)
Genes: GALM

## Lung function (forced vital capacity)
Genes: C3orf49, FOXK1, CTNNA3, CTIF, CERKL

## Emphysema-related traits
Genes: BICD1, ADARB2, TMEM72-AS1

## Adverse response to chemotherapy (neutropenia/leucopenia) (all topoisomerase inhibitors)
Genes: LOC100129620, RPL13AP3, GRM7

## Androgen levels
disease cluster belonging to disease group other (Genetic Association Database)
Genes: REEP3

## HIV-1 replication
Genes: DYRK1A

## Smoking cessation
Discontinuation of the habit of smoking, the inhaling and exhaling of tobacco smoke. (Experimental Factor Ontology, EFO_0004319)
Genes: LPAR3, RGS6

## Gray matter volume (schizophrenia interaction)
Genes: TBXAS1, HS3ST5, PIK3C2G

## Brain connectivity
Genes: NEDD4, UBE2A, SPON1, LRRC20, CNTN4, TACR1

## Orofacial clefts (interaction)
Genes: ADTRP

## Periodontal disease-related phenotypes
Genes: LOC102723409, FHOD3, OSBPL10, CDKL1

## Electroencephalographic traits in alcoholism
Genes: KCNJ6, NR2F2-AS1, SPINDOC, RIPOR2

## Mean arterial pressure (alcohol consumption interaction)
Genes: SLIT1, KAT2B, ESRRG

## Metabolite levels (HVA)
Genes: DRC1, LOC102723485, CCSER1, VGLL4, KIF13B, GARNL3

## Parkinson's disease (age of onset)
disease cluster belonging to disease group neurological (Genetic Association Database)
Genes: DSG3, ATF6, AAK1

## Esophageal squamous cell cancer (length of survival)
Genes: SLC39A6

## Red vs non-red hair color
disease cluster belonging to disease group developmental (Genetic Association Database)
Genes: MC1R

## Lymphoma
A hematologic cancer that affects lymphocytes that reside in the lymphatic system and in blood-forming organs. (Human Disease Ontology, DOID_0060058)
Genes: OR10Q2P, LOC101928354, HLA-DQB2

## IgE levels in asthmatics
Genes: CRIM1, SYNPO2, TLN1, ZNF71

## White matter integrity (interaction)
Genes: ADAMTS9-AS2, CAMK2D, LPP, LINC01250

## Blood trace element (Zn levels)
Genes: PPCDC, CA1, C4orf50

## Anti-cyclic Citrullinated Peptide Antibody
Genes: BTNL2

## Response to TNF-alpha inhibitors in rheumatoid arthritis
Genes: PDE3A, SLCO1C1, ALPL

## Aortic-valve calcification
Deposition of calcium salts in the aortic valve. (Human Phenotype Ontology, HP_0004380)
Genes: LPA

## Bipolar disorder and major depressive disorder (combined)
Genes: CACNA1C, ANK3, SYNE1, DMTF1, FAT4, DLEU1

## Serum albumin level
Genes: GCKR, HPN-AS1, FRMD5, PSMC3, CHRNA3

## Esophageal cancer (alcohol interaction)
Genes: ADH1B

## Follicule stimulating hormone
Genes: CYP19A1, SYNE3, GLDN, NR6A1, ZFPM1

